# dermatological manifestations of systemic disorders

Organism: Homo sapiens
Source: Harmonizome dataset HPO Gene-Disease Associations
Set type: phenotype
Association: gene-phenotype associations by mapping disease genes to disease phenotypes
Measurement: association by data aggregation

Genes (120):
ABCB11 ABCB4 ABCC2 ABCD3 ACVRL1 ADA2 ADAMTS13 AGXT AKR1D1 ALDH1A1 ALDH2 ALDOA ALDOB AMACR ANK1 ATP8B1 BPGM C1R CALR CAV1 CCN2 CCR6 CDAN1 CDIN1 CDKL5
CEP126 CLDN1 COL3A1 COX4I2 CPLANE1 CPOX CYB5A CYB5R3 CYBA CYBB CYP7B1 DGUOK DNASE1L3 DPAGT1 ELP1 ENG ETFA ETFB ETFDH FOXG1 FUCA1 G6PD GALE GALK1 GJA1
GPI HBA1 HBB HBG2 HK1 HLA-DRB1 HSD3B7 IRF5 JAG1 JAK2 KIAA0319L KRT18 KRT8 LBR LMNA LPL LYST MECP2 MPV17 MVK NCF1 NCF2 NPC1 NPC2 NTNG1
OCLN PAX3 PCK1 PEPD PEX1 PEX5 PFKM PIEZO1 PKLR POU1F1 PRF1 PRKAG2 PROC PROS1 PTPN22 RHAG RNU4ATAC SCN2A SDHB SDHC SDHD SEC23B SEPTIN9 SFTPB SFTPC
SH2B3 SKIC3 SLC25A3 SLC4A1 SLCO1B1 SLCO1B3 SMPD1 SPTB TGFB1 THPO TNXB TPI1 TREX1 TRMU UGT1A1 UTP4 VHL VIPAS39 VPS33B ZMPSTE24

Link: http://compbio.charite.de/hpoweb/showterm?id=HP:0001005
